ABCB8 (Homo sapiens): relations recorded in curated interaction databases

ABCB8 interacts with ADGRG5 (IntAct/BioGRID) [PMID 28514442]; ADPGK (BioGRID) [PMID 22939629]; AQP3 (BioGRID) [PMID 33961781]; ATP2A1 (BioGRID) [PMID 33961781]; AVPR2 (BioGRID) [PMID 33961781]; B3GAT3 (BioGRID) [PMID 33961781]; BPNT2 (BioGRID) [PMID 22939629]; C19orf38 (BioGRID) [PMID 33961781]; CCDC51 (IntAct) [PMID 31435016]; CD80 (BioGRID) [PMID 33961781]; CFTR (IntAct/BioGRID) [PMID 26618866]; CLEC2D (IntAct/BioGRID) [PMID 28514442, 33961781]; CMTM5 (BioGRID) [PMID 33961781]; CXCR4 (BioGRID) [PMID 33961781]; FMNL1 (BioGRID) [PMID 23182705]; FPR1 (BioGRID) [PMID 33961781]; GABRE (IntAct/BioGRID) [PMID 26186194, 28514442]; GPR12 (BioGRID) [PMID 33961781]; GPR17 (BioGRID) [PMID 33961781]; GPR182 (BioGRID) [PMID 33961781]; GPR37 (IntAct/BioGRID) [PMID 28514442]; GPR45 (BioGRID) [PMID 33961781]; HNF4A (BIND) [PMID 14988562]; HS2ST1 (BioGRID) [PMID 33961781]; KLRK1 (BioGRID) [PMID 33961781].
ABCB8 interacts with LDHAL6B (BioGRID) [PMID 22939629]; LPAR1 (IntAct/BioGRID) [PMID 28514442]; LPAR6 (IntAct/BioGRID) [PMID 26186194, 28514442, 33961781]; LRCH1 (BioGRID) [PMID 33961781]; MTERF3 (BioGRID) [PMID 22939629]; NCR3LG1 (IntAct/BioGRID) [PMID 28514442]; NIPAL1 (BioGRID) [PMID 33961781]; NOA1 (IntAct) [PMID 16169070]; OMA1 (IntAct/BioGRID) [PMID 31617661]; ONECUT1 (BIND) [PMID 14988562]; P2RY8 (BioGRID) [PMID 33961781]; PROCR (BioGRID) [PMID 22939629]; RAB11FIP5 (BioGRID) [PMID 22939629]; RASGRP1 (BioGRID) [PMID 22939629]; RNF4 (BioGRID) [PMID 29180619]; SAT1 (IntAct/BioGRID) [PMID 16169070]; SCN3B (IntAct/BioGRID) [PMID 28514442]; SLC15A1 (IntAct/BioGRID) [PMID 28514442, 33961781]; SLC18A2 (BioGRID) [PMID 33961781]; SLC1A5 (IntAct/BioGRID) [PMID 28514442]; SLC22A2 (BioGRID) [PMID 33961781]; SLC22A4 (BioGRID) [PMID 33961781]; SLC22A9 (BioGRID) [PMID 33961781]; SLC26A6 (BioGRID) [PMID 33961781]; SLC2A12 (IntAct/BioGRID) [PMID 28514442, 33961781].
ABCB8 interacts with SLC31A1 (BioGRID) [PMID 33961781]; SLC39A9 (IntAct/BioGRID) [PMID 28514442, 33961781]; SLC5A4 (BioGRID) [PMID 33961781]; SLCO4C1 (BioGRID) [PMID 33961781]; SPPL2B (IntAct/BioGRID) [PMID 28514442, 33961781]; STS (IntAct/BioGRID) [PMID 28514442, 33961781]; TACR3 (BioGRID) [PMID 33961781]; TMEM171 (IntAct/BioGRID) [PMID 26186194, 28514442, 33961781]; TSPAN15 (BioGRID) [PMID 33961781]; VIPR1 (BioGRID) [PMID 33961781]; VIPR2 (BioGRID) [PMID 33961781]; VSIG1 (IntAct/BioGRID) [PMID 28514442, 33961781].
ABCB8 is in a complex with CCDC51 (IntAct) [PMID 14681455, 31435016, 32653860].